Gene set: MPT_INCREASED_STOMACH_TUMOR_INCIDENCE
Species: Mus musculus
Database: MSigDB 2026.2.Mm, tumour phenotype ontology
Description: greater than the expected number of neoplasms in the gastric tissue usually in the form of a distinct mass, in a specific population in a given time period
Exact source: MP:0010301

Members (15):
A4gnt Apc Gast Lzts1 Men1 Nfe2l2 Nudt1 Pax6 Pten Sirt2 Smad4 Tes Tff1 Tgfb1 Tpx2
